Organism: Caenorhabditis elegans
Source: Alliance of Genome Resources disease annotations
Evidence codes: IEA electronic annotation

Associated genes (4):
- gba-1 (Putative glucosylceramidase 1): implicated via orthology, IEA based on GBA1 (Hsa)
- gba-4 (Putative glucosylceramidase 4): implicated via orthology, IEA based on GBA1 (Hsa)
- gba-3 (Putative glucosylceramidase 3): implicated via orthology, IEA based on GBA1 (Hsa)
- gba-2 (Putative glucosylceramidase 2): implicated via orthology, IEA based on GBA1 (Hsa)

Disease: Gaucher's disease perinatal lethal
A Gaucher's Disease characterized by perinatal lethality and rapid progression of neurological deterioration that has material basis in homozygous or compound heterozygous mutation in the GBA1 gene on chromosome 1q22.
Identifier: DOID:0110960
Synonyms: Gaucher disease, collodion type; Gaucher disease, fetal; GAUCHER DISEASE, PERINATAL LETHAL
Parent terms: is a Gaucher's disease
